GO term: nucleotide biosynthetic process
Species: Escherichia coli K-12
Database: Gene Ontology annotations
Description: The chemical reactions and pathways resulting in the formation of nucleotides, any nucleoside that is esterified with (ortho)phosphate or an oligophosphate at any hydroxyl group on the glycose moiety; may be mono-, di- or triphosphate; this definition includes cyclic-nucleotides (nucleoside cyclic phosphates).
Identifier: GO:0009165
Synonyms: nucleotide anabolism; nucleotide biosynthesis; nucleotide formation; nucleotide synthesis
Parent terms: is a nucleotide metabolic process; is a nucleoside phosphate biosynthetic process
Child terms with annotated genes: purine nucleotide biosynthetic process (51); pyrimidine nucleotide biosynthetic process (23); cyclic nucleotide biosynthetic process (1); ribonucleotide biosynthetic process (51); 2'-deoxyribonucleotide biosynthetic process (12); pyridine nucleotide biosynthetic process (12); nucleotide salvage (18); flavin adenine dinucleotide biosynthetic process (1); bis(molybdopterin guanine dinucleotide)molybdenum biosynthetic process (1); Mo(VI)-molybdopterin cytosine dinucleotide biosynthetic process (1)
Aspect: biological process
Evidence codes: IEA electronic annotation

Genes annotated directly (2):
- nadD (nicotinate-nucleotide adenylyltransferase): involved in, IEA
- prs (ribose-phosphate diphosphokinase): involved in, IEA

Further genes annotated to more specific terms (80):
purD, add, nrdA, relA, fliI, nadE, yghR, pyrL, guaB, carA, ndk, purL, purK, purU, guaC, purR, nrdG, purM, cyaA, nadR, purH, pyrE, purT, nadB, nadA,
gpt, xapA, amn, atpH, atpG, atpC, thyA, gmk, mocA, pyrI, ubiX, mobA, nrdB, udp, carB, hpt, atpF, pyrF, upp, atpB, adk, nadK, pyrH, purN, phnN,
feaB, pncB, purA, apt, atpD, tmk, yghT, atpA, yfbR, udk, pyrB, nadC, purC, purF, pyrD, pyrG, dut, gsk, gpp, tdk, pyrC, nrdD, ribF, guaA, purB,
pncA, dcd, spoT, purE, atpE
